GBF1
Homo sapiens, Harmonizome dataset Pathway Commons Protein-Protein Interactions

golgi brefeldin A resistant guanine nucleotide exchange factor 1. This gene encodes a member of the Sec7 domain family. The encoded protein is a guanine nucleotide exchange factor that regulates the recruitment of proteins to membranes by mediating GDP to GTP exchange. The encoded protein is localized to the Golgi apparatus and plays a role in vesicular trafficking by activating ADP ribosylation factor 1. The encoded protein has also been identified as an important host factor for viral replication. Multiple transcript variants have been observed for this gene. [provided by RefSeq, Dec 2010] (NCBI Entrez Gene Database, 8729)

Link: http://www.ncbi.nlm.nih.gov/gene/8729
Set type: interacting protein
Association: protein-protein associations from low-throughput or high-throughput protein-protein interaction data
Measurement: association by data aggregation

Genes (767):
NUP85 JAK1 PITPNB ERGIC1 RHOA DYNC1H1 STXBP3 EPB41L2 ERGIC2 EXOC6 FGD4 OSBPL3 ILKAP RSF1 PHB1 AGK PLEKHG3 WASHC4 SEC22B VPS35 GPRC5A RAP1A FLII MARK2 SCFD2
ANAPC7 OSBPL10 STXBP2 ANXA2 RBFA ATG7 PLA2G4B NSMCE3 EPS8 NSUN4 SH3BP1 PIK3R4 SNAP23 ARAF DNAJA3 BAIAP2 GOLGA7 ANXA6 ATP6V1E1 NCSTN PLEKHA5 IPCEF1 RRAS2 CDC42 DOP1B
TJP1 XPO7 GRTP1 KIFC1 HOOK1 COG3 STAMBPL1 PIK3C2B SNX27 DYNLL1 CLTA GPRASP2 DYNC1I2 SCP2 EIF2B5 VPS45 P4HA2 ARL5A ARFGEF1 BRSK2 VAPA HIP1 OSBPL8 TBC1D10B CDC42BPG
PDS5A OXSR1 VAMP3 MAPKAPK3 CDC42BPB ARHGAP17 PCYOX1 STK39 ACOT11 RALA EPS15L1 CHD3 BIN1 TUBA1A CUL3 HOOK2 ARL8B GLYR1 CSNK1D PPT1 TRIM24 COMMD3 PIK3R1 BNIP1 RAB2A
WASHC2A PDCD6 GNB1 SNTB2 KBTBD7 MAPK1 PLEKHF2 MARK3 SH3GLB2 WLS CSNK1A1 ERLIN2 ARHGAP35 GADD45GIP1 FIG4 FNBP1L LAMP2 EGFR PLEKHA2 TTC19 AHNAK STAT6 GOLPH3 RAN PHLDA3
RPS6KA4 RAB13 GIGYF2 SEC23A SNF8 MAPRE1 LLGL1 SMC2 MOSPD2 TNFRSF1B VPS25 CAB39 HAUS3 CDC25C DNM2 VAPB STX18 COPE GRIPAP1 RAB8A AP2A1 PLEC SEC61B TEC GRB2
GAA AP2M1 WASHC5 KNTC1 CHP1 ARHGEF2 GSK3B RAPGEF4 TFRC LRP10 EIF2B1 RAB3GAP1 CHMP5 STX3 TEFM PLS1 PRKAA1 MAP2K3 PDCD6IP PIN1 MVB12A EXOC1 VCP NUP155 CANX
DIDO1 ANXA7 TGFBRAP1 LAMTOR3 RABL3 ERBIN TXLNG ATP6V0D1 BAZ1A BLOC1S4 VPS36 USO1 CCDC50 GNA11 SCARB2 RAB11B SEC61A1 RUFY1 PPP5C PPP2CA LARP1 RAB21 GNAI1 TRAPPC3 RHEB
RAB23 NEK6 ATP6V1D STAT5B VASP NAPA SFT2D3 ARL2 SGK3 RABAC1 ATP6V1G1 PPP1CB TLN2 RHOT1 BCAP29 PPP1CA SLC25A33 LGMN PLIN3 VPS4B ZFPL1 ERLIN1 MOB1B RBX1 RANBP1
INPP5F MAGED2 EXOC8 EPHB2 RAB10 CENPV ILK CDC23 TM9SF1 VAV2 IQGAP1 RAB5B RASL11A PIP5K1A DNAJA2 DST TRIM28 PLEKHH1 KHDRBS1 GNAS ABI1 COPG1 PRKAG1 VPS51 PRKCD
SEPTIN14 KLC2 SCAMP1 CTNND1 MYO7B COPB2 GDI2 PPP4R3A MAPK3 RIF1 RAF1 NKIRAS2 MRPL45 HLA-C ATR SNX4 STARD5 WDFY3 PPM1A PHB2 MAPK14 CPNE3 ANXA11 RAB3GAP2 PPP2R1B
AP3B1 FERMT1 RIN1 GBA1 SEPTIN9 PIK3R2 EXPH5 FLNB GNAI3 LEMD3 CNN2 CFL1 CACYBP SNAPIN CPNE1 DENND4A PCTP DUSP3 EIF2B4 PTPN1 RACK1 ARL15 ARF1 CLN5 DYNC1LI1
ANXA9 GOLT1B PKN2 FRMPD3 SACM1L TMED10 RAB20 CDK1 CALU SH3GLB1 ARFRP1 SNAP29 YWHAQ PLEKHA7 SYNJ2BP BAZ1B ECSIT ATP6V1H FGD3 EIF4B GTPBP1 DNM1L CCND1 SIPA1L2 RAB7A
BET1 MAGED1 NAPG SEPTIN2 VPS28 CHD4 MAP2K4 IRS4 MYH9 SIGMAR1 RALGPS2 COG4 SMC3 STX5 FLOT1 RACGAP1 CDK11A PDS5B ARAP3 LSG1 CADPS2 GNAQ TOM1 PMF1 STAT5A
ADAM10 PSEN1 HCFC1 CALR LANCL1 VAMP8 COPZ1 UBC VRK1 EXOC7 RIC8A CLASP2 RAP1GDS1 MAPKAPK2 USE1 SNPH MYO6 TBC1D4 SNX8 VPS52 CDC5L ACAP2 SKP1 SCFD1 WASL
NEDD1 IQGAP2 ROCK1 RAP2B IST1 FOXO3 WDR62 OSBPL11 NSMAF GNAI2 PLEK2 NRAS VPS26A RAB18 SNX5 PNPLA2 EIF2B2 EDC3 RANBP17 YWHAB PSAP MAP1S RABL2A SEL1L PRKAB1
SNX3 TXLNA PPM1B IRF9 WDFY1 KIF11 ERGIC3 ZWILCH VPS16 SEPTIN7 ANKFY1 STAT1 RB1 VIPAS39 PGAM5 ERBB3 STARD7 ANXA3 AP3D1 SNX7 PACSIN2 LAMP1 TMEM160 CISD2 PPP2R2A
TBC1D1 STX12 ATP6V1C2 RMND1 APPL2 STOML2 VPS33B TBC1D17 DNMBP GAPVD1 PITPNM1 NEK9 NCAPH TSC1 PHLDA2 RCN1 CTSA AP1M2 DTNBP1 PRAF2 AP3S1 PTPN6 SH2D3A SELENBP1 CALM1
TAP1 TMED1 ERC1 SNX14 NF1 BLOC1S6 TBL1XR1 ITPK1 SNX2 BRAF STX17 EIF2D NCAPG SNX1 GM2A XPO4 KIF4A VAMP7 SCAMP4 TPX2 HGS NUP50 STAM DOCK5 EHD4
SHB HSPA1B PTK2 IVNS1ABP SHD CIB1 RAB33B BCCIP SPECC1L SLC30A9 ARHGEF26 RAB43 YWHAE SCAMP2 RAB35 STX7 EXOC4 STEAP3 RIMS1 NAAA EIF2B3 PLEKHA1 SNX17 ARL1 GOSR1
PTPN9 NSF PPP1R9B CASK YWHAG FKBP5 CLTC GOPC LRCH4 GALC LYN TUBB6 PITPNA ANKS1A HLA-B HIP1R IQGAP3 PRKDC NRBP1 MAPK8 RANGAP1 CDC42SE2 NISCH KLC4 SFT2D2
ATG5 NUDC NF2 RPS6KA3 HAUS1 RAB6A AIDA EPHA2 SYK UCHL3 ACSF2 TRAPPC4 BIRC6 GTF3C1 EPS8L3 ARHGAP1 HDAC6 SNX12 TBC1D9B PI4KB TUBGCP2 STX16 ARHGEF1 RRAS SNX13
MON2 ZFYVE1 ABR ZWINT ATM HSPB1 TTI1 ARHGAP18 ATP6V1A VPS11 HAX1 SWAP70 EHD1 SNX9 SMAD4 URGCP ATP6V0C RBM26 PDZD8 STX4 PTGES3 CHMP1A TSC2 CNPY3 LRBA
ATG3 AP3M1 HDAC7 PICK1 KBTBD6 CHMP1B EXOC2 VTI1A TNK1 SNX15 ARF6 PDCD4 MVP VPS37B RAB5A MTM1 RABEP1 DYNC1LI2 CLPB VPS33A SH3GL2 SEPTIN8 GOLPH3L ARF4 TUBB4A
ARL6IP1 RAB25 VTA1 RHOG KIF5B PARD3 ADRM1 EXOC5 OBSL1 TAOK1 ARCN1 STK38 ARL8A EPB41L5 VAC14 ANXA4 MAP2K2 PIK3R3 USP9X AP1G1 PPP1R7 DYNLRB1 TP53BP2 ARFGEF2 SPTBN1
SMC4 YWHAH SDF4 ARHGEF10L PLA2G4A TLN1 TJP2 LMO7 BCAP31 YKT6 RTN3 NEU1 YWHAZ CDK4 RHOT2 CLCN7 TNFAIP8 POLRMT DOCK1 AKAP8L CPLX1 STARD10 SCYL1 DCAF7 STAT3
MAPK8IP3 RAB14 KIF20B WASF2 ANXA1 ARAP1 AP2B1 SAR1A CHMP6 BLOC1S5 RAB1B CDIPT TBC1D15 EXOC3 CKAP5 DIAPH1 SNX6 VPS29 SCAMP3 TRAPPC5 SPC25 EPS8L2 ATP6V1B2 CUX1 RHOF
NAGLU USH1C UNC93B1 KIF2A ONECUT1 ACTN4 RAB5C ASPSCR1 MAD2L1 PTK2B UHRF1 ASAH1 SMC1A TAP2 TRRAP RPS6KA1 RAB19 RAB9A CHMP2A WASH2P LGR5 RAB1A SEPTIN10 COG5 CTSB
LIN7C VPS18 RPS6KA5 MCM2 SEC61G PTP4A3 SMAD2 OSBP HTT SEPTIN11 AP1S1 XPOT RINT1 BLOC1S1 RSU1 TSG101 CDK5 RAC1 ARHGAP8 PTP4A1 DGKQ DGKK CTNNB1 RCN2 ZW10
GOSR2 MTOR MAPK13 WDR6 AKT1S1 AP2A2 DOCK6 CHEK1 DCTN2 FAM27E3 MAPK7 TELO2 TAOK3 VPS39 STAG1 ANXA5 ATP6V1C1 KLC1 ULK3 VPS4A RALB TAGLN2 KIF1A NIBAN2 BLOC1S2
CSNK2A2 DCTN3 PRKAR2A RABL6 ELMO3 MYOF YIF1A SEC31A COPB1 P4HA1 REPS1 GOLIM4 ANKRD11 SYNE2 USP8 RAB17 HNF4A
